Human papillomavirus type 63: curated Gene Ontology annotations
Source: UniProt-GOA
Evidence codes: ISS sequence or structural similarity

host cell cytoplasm (cellular component, GO:0030430)
- E4 (Protein E4): located in, ISS

host cell nucleus (cellular component, GO:0042025)
- E4: located in, ISS
- P0DOD1 (Protein E8^E2C): located in, ISS
